DIMT1 (Homo sapiens): relations recorded in curated interaction databases

DIMT1 interacts with ABCF1 (BioGRID) [PMID 22863883]; AGO1 (IntAct) [PMID 17932509]; ANLN (BioGRID) [PMID 31586073]; AP2A1 (BioGRID) [PMID 27684187]; AP2M1 (BioGRID) [PMID 27684187]; API5 (BioGRID) [PMID 27684187]; APP (BioGRID) [PMID 21832049]; AURKAIP1 (IntAct/BioGRID) [PMID 29568061]; BAG3 (BioGRID) [PMID 23824909]; BAP1 (BioGRID) [PMID 35446349]; BIRC3 (BioGRID) [PMID 30948266]; BMP4 (BioGRID) [PMID 27684187]; BRCA1 (BioGRID) [PMID 26831064]; BRD1 (BioGRID) [PMID 31753913]; BRD8 (BioGRID) [PMID 31753913]; BYSL (BioGRID) [PMID 35271311]; CAND1 (IntAct/BioGRID) [PMID 21145461]; CBX8 (IntAct/BioGRID) [PMID 21282530]; CCNF (BioGRID) [PMID 36114006]; CDC14A (BioGRID) [PMID 28675297]; CFTR (IntAct) [PMID 36012204]; CIT (BioGRID) [PMID 31586073]; COPE (BioGRID) [PMID 27684187]; CTNNB1 (BioGRID) [PMID 27684187]; CUL3 (BioGRID) [PMID 35563538].
DIMT1 interacts with CUL7 (BioGRID) [PMID 31343991]; CXCR6 (BioGRID) [PMID 27684187]; CYLD (BioGRID) [PMID 27591049]; DDRGK1 (BioGRID) [PMID 32807901]; DDX1 (BioGRID) [PMID 27684187]; DDX24 (BioGRID) [PMID 35864588]; DDX39A (BioGRID) [PMID 32393512]; DDX39B (BioGRID) [PMID 27684187]; DDX52 (BioGRID) [PMID 26344197]; DDX55 (BioGRID) [PMID 26344197]; DHX9 (BioGRID) [PMID 27684187]; DKC1 (BioGRID) [PMID 26344197]; DNAJC21 (BioGRID) [PMID 27684187]; DOT1L (BioGRID) [PMID 35850772]; DRG1 (BioGRID) [PMID 35271311]; EDC4 (BioGRID) [PMID 22863883]; EFTUD2 (BioGRID) [PMID 28515276]; EGFR (BioGRID) [PMID 24797263]; EIF2B2 (BioGRID) [PMID 22863883]; EIF2B3 (BioGRID) [PMID 22863883]; EIF3E (IntAct/BioGRID) [PMID 26496610]; EIF3K (BioGRID) [PMID 22863883]; ESR1 (IntAct/BioGRID) [PMID 31527615, 33731348]; FBL (IntAct/BioGRID) [PMID 29568061]; FBXW7 (BioGRID) [PMID 33658012].
DIMT1 interacts with FGFR1 (IntAct/BioGRID) [PMID 31980649]; FKBP3 (BioGRID) [PMID 22863883]; FLT3 (IntAct/BioGRID) [PMID 35384245]; FN1 (IntAct/BioGRID) [PMID 19738201]; FOXA1 (BioGRID) [PMID 27926873, 30572598]; FTL (BioGRID) [PMID 33961781]; FZR1 (BioGRID) [PMID 33306668]; GPRASP2 (BioGRID) [PMID 24778252]; GRWD1 (BioGRID) [PMID 26344197]; H1-10 (BioGRID) [PMID 27684187]; H1-4 (BioGRID) [PMID 33961781]; HABP4 (BioGRID) [PMID 28695742]; HDGF (IntAct/BioGRID) [PMID 21907836]; HIF1A (BioGRID) [PMID 27320910]; HLA-DPA1 (BioGRID) [PMID 26186194]; HNRNPA1 (BioGRID) [PMID 25324306]; HNRNPA2B1 (BioGRID) [PMID 22863883]; HNRNPF (BioGRID) [PMID 27684187]; HNRNPU (IntAct/BioGRID) [PMID 22863883, 26496610, 27684187]; IGF2BP3 (BioGRID) [PMID 22863883, 27684187]; ILF2 (BioGRID) [PMID 22863883, 27684187]; ILF3 (BioGRID) [PMID 27684187]; IRF7 (IntAct/BioGRID) [PMID 30833792]; ITGA4 (BioGRID) [PMID 22623428]; JUN (IntAct) [PMID 25609649].
DIMT1 interacts with KIF23 (BioGRID) [PMID 31586073]; L1TD1 (IntAct) [PMID 25702638]; LARP7 (BioGRID) [PMID 29845934]; LIN28A (IntAct/BioGRID) [PMID 33961781, 34816099]; LTN1 (BioGRID) [PMID 29540532]; MAFB (BioGRID) [PMID 31822558]; MAGEB2 (BioGRID) [PMID 33961781]; MAGED1 (IntAct) [PMID 17353931]; MAP2 (BioGRID) [PMID 22863883]; MAP2K3 (BioGRID) [PMID 27684187]; MAP4K2 (BioGRID) [PMID 32640226]; MAST1 (IntAct/BioGRID) [PMID 32707033]; MAX (BIND) [PMID 12808131]; MED29 (IntAct) [PMID 15175163]; MEN1 (BioGRID) [PMID 35850772]; MTPAP (BioGRID) [PMID 27684187]; MYC (IntAct/BioGRID) [PMID 17314511, 29467282, 35013218]; MYCN (BioGRID) [PMID 35013218]; NEDD9 (HPRD) [PMID 9584194]; NELFB (BioGRID) [PMID 22863883]; NEMF (BioGRID) [PMID 27684187]; NFX1 (BioGRID) [PMID 31059266]; NMT1 (BioGRID) [PMID 22863883]; NPM1 (BioGRID) [PMID 27684187]; NR2C2 (BioGRID) [PMID 30463901].
DIMT1 interacts with NUDCD1 (IntAct) [PMID 29021621]; ORC1 (IntAct/BioGRID) [PMID 26496610]; PA2G4 (BioGRID) [PMID 22863883]; PCBP1 (BioGRID) [PMID 27684187]; PDAP1 (BioGRID) [PMID 35271311]; PLEKHA4 (BioGRID) [PMID 31091453]; PRRC2B (BioGRID) [PMID 34133714]; PTBP1 (BioGRID) [PMID 22863883, 27684187]; PTPN2 (BioGRID) [PMID 27432908]; PTPN6 (BioGRID) [PMID 27432908, 28675297]; RACK1 (BioGRID) [PMID 35271311]; RARA (BioGRID) [PMID 27684187]; RBM42 (BioGRID) [PMID 35271311]; RBM8A (BioGRID) [PMID 35271311]; RC3H1 (BioGRID) [PMID 30209976]; RECQL4 (BioGRID) [PMID 29229926]; REPIN1 (BioGRID) [PMID 27684187]; RFC4 (BioGRID) [PMID 22863883]; RIOK1 (BioGRID) [PMID 21081503]; RNF8 (BioGRID) [PMID 35831895]; RPL10 (IntAct/BioGRID) [PMID 26496610]; RPL10A (BioGRID) [PMID 27684187]; RPL15 (BioGRID) [PMID 27684187]; RPL21 (BioGRID) [PMID 27684187]; RPL23 (BioGRID) [PMID 27684187].
DIMT1 interacts with RPL23A (BioGRID) [PMID 22863883]; RPL24 (BioGRID) [PMID 27684187]; RPL26 (BioGRID) [PMID 27684187]; RPL3 (BioGRID) [PMID 27684187, 33961781]; RPL31 (BioGRID) [PMID 33961781]; RPL5 (BioGRID) [PMID 35271311]; RPL7 (BioGRID) [PMID 27684187]; RPL7A (BioGRID) [PMID 27684187]; RPL8 (BioGRID) [PMID 27684187]; RPS11 (BioGRID) [PMID 26344197]; RPS12 (BioGRID) [PMID 27684187]; RPS13 (BioGRID) [PMID 26344197]; RPS15A (BioGRID) [PMID 26344197, 27684187]; RPS16 (BioGRID) [PMID 27684187, 35271311]; RPS19 (BioGRID) [PMID 33961781]; RPS2 (BioGRID) [PMID 27684187]; RPS20 (BioGRID) [PMID 27684187]; RPS25 (BioGRID) [PMID 27684187]; RPS26 (BioGRID) [PMID 27684187]; RPS6 (IntAct/BioGRID) [PMID 29568061]; SERBP1 (BioGRID) [PMID 28695742]; SLX9 (BioGRID) [PMID 35271311]; SMYD2 (IntAct/BioGRID) [PMID 24981860]; SNRNP70 (BioGRID) [PMID 29802200]; SOX2 (BioGRID) [PMID 34732716].
DIMT1 interacts with SPRTN (BioGRID) [PMID 33567341]; SRP14 (BioGRID) [PMID 35271311]; SRP19 (BioGRID) [PMID 35271311]; SRP68 (BioGRID) [PMID 35271311]; SRP72 (BioGRID) [PMID 35271311]; SRP9 (BioGRID) [PMID 35271311]; SRPK1 (IntAct/BioGRID) [PMID 32707033]; SRPK3 (IntAct/BioGRID) [PMID 32707033]; STAU1 (BioGRID) [PMID 27684187]; TARDBP (BioGRID) [PMID 20020773]; THRAP3 (BioGRID) [PMID 27684187]; THTPA (BioGRID) [PMID 26186194, 33961781]; TIPARP (BioGRID) [PMID 35439318]; TRIM11 (BioGRID) [PMID 34767673]; TRIM28 (BioGRID) [PMID 29955894]; TRIM66 (BioGRID) [PMID 31753913]; TRIM67 (BioGRID) [PMID 36215168]; TRIP4 (BioGRID) [PMID 27684187]; UBE2O (BioGRID) [PMID 36273042]; UFL1 (BioGRID) [PMID 32807901]; USP14 (BioGRID) [PMID 30425250]; USP42 (IntAct/BioGRID) [PMID 19615732]; UTP14A (BioGRID) [PMID 35271311]; VCAM1 (IntAct/BioGRID) [PMID 19738201, 22623428]; XRCC6 (BioGRID) [PMID 27684187].
DIMT1 interacts with YBX1 (BioGRID) [PMID 22863883, 27684187]; ZBTB2 (BioGRID) [PMID 33301849]; ZBTB7A (BioGRID) [PMID 26446488]; ZC3H18 (BioGRID) [PMID 29298432]; ZNF746 (BioGRID) [PMID 25315684]; ZRANB1 (BioGRID) [PMID 35944360].